Organism: Drosophila melanogaster
Source: FlyEnrichr library GO Biological Process GeneRIF
Set type: genes linked to the term through PubMed papers that mention both

Genes (18):
- Ssk (Snakeskin)
- kug (kugelei)
- mesh (mesh)
- sli (slit)
- robo2 (roundabout 2)
- Stat92E (Signal-transducer and activator of transcription protein at 92E)
- bsk (basket)
- GATAe (GATAe)
- Rap1 (Rap1 GTPase)
- Tsp2A (Tetraspanin 2A)
- wg (wingless)
- Sox21a (Sox21a)
- sna (snail)
- Lar (Leukocyte-antigen-related-like)
- cno (canoe)
- baz (bazooka)
- arm (armadillo)
- hop (hopscotch)

Gene set: cell-cell signaling (GO:0007267)
